phosphatidylinositol acyl-chain remodeling
Candida albicans SC5314, Gene Ontology annotations

Remodeling the acyl chains of phosphatidylinositol, through sequential deacylation and re-acylation reactions, to generate phosphatidylinositol containing different types of fatty acid acyl chains.

Identifier: GO:0036149
Synonyms: phosphatidylinositol acyl-chain remodelling
Parent terms: is a phosphatidylinositol metabolic process
Aspect: biological process
Evidence codes: IBA biological aspect of ancestor

Genes annotated directly (2):
- CAALFM_C601300WA (putative acyltransferase): involved in, IBA
- CAALFM_C302010CA (uncharacterized protein): involved in, IBA
